Organism: Mus musculus
Source: Gene Ontology annotations
Aspect: biological process
Evidence codes: IBA biological aspect of ancestor; IEA electronic annotation; ISO sequence orthology; ISS sequence or structural similarity

Genes annotated directly (1):
- Asrgl1 (asparaginase like 1): acts upstream of or within, ISO | involved in, ISS; IBA; ISO; IEA

GO term: L-asparagine catabolic process
The chemical reactions and pathways resulting in the breakdown of L-asparagine.
Identifier: GO:0006530
Synonyms: asparagine breakdown; asparagine catabolism; asparagine degradation
Parent terms: is a amino acid catabolic process; is a proteinogenic amino acid catabolic process
